# autosomal dominant intellectual developmental disorder 6

Organism: Caenorhabditis elegans
Source: Alliance of Genome Resources disease annotations
Evidence codes: IEA electronic annotation

An autosomal dominant intellectual developmental disorder that has material basis in an autosomal dominant mutation of the GRIN2B gene on chromosome 12p13.1.

Associated genes (1):
- nmr-2 (Ionotropic glutamate receptor C-terminal domain-containing protein;PBPe domain-containing protein): implicated via orthology, IEA based on GRIN2B (Hsa)

Identifier: DOID:0070036
Synonyms: autosomal dominant intellectual developmental disorder 6, with or without seizures; autosomal dominant mental retardation 6; autosomal dominant mental retardation 6, with or without seizures; autosomal dominant non-syndromic intellectual disability 6; INTELLECTUAL DISABILITY, AUTOSOMAL DOMINANT 6; MRD6
Parent terms: is a autosomal dominant intellectual developmental disorder; is a visual epilepsy
